Organism: Danio rerio
Source: Gene Ontology annotations
Aspect: biological process
Evidence codes: IBA biological aspect of ancestor; IEA electronic annotation; IGI genetic interaction; IMP mutant phenotype; ISS sequence or structural similarity

Genes annotated directly (7):
- apc (APC regulator of WNT signaling pathway): acts upstream of or within, IGI with ZFIN:ZDB-GENO-090916-1, ZFIN:ZDB-MRPHLNO-070121-2 PMID:20850014
- cdx4 (caudal type homeobox 4): acts upstream of or within, IGI with ZFIN:ZDB-GENO-080215-1, ZFIN:ZDB-MRPHLNO-060602-1 PMID:17953490
- ctbp1l (C-terminal binding protein 1-like): acts upstream of or within, IGI with ZFIN:ZDB-GENO-090916-1, ZFIN:ZDB-MRPHLNO-070121-2 PMID:20850014
- cyp26a1 (cytochrome P450 family 26 subfamily A member 1): acts upstream of or within, IMP (part of somitogenesis) PMID:23975936
- pitx2 (paired-like homeodomain 2): acts upstream of or within, IMP PMID:22125274
- pknox1.2 (pbx/knotted 1 homeobox 1.2): acts upstream of or within, IMP PMID:20423710
- ptf1a (pancreas associated transcription factor 1a): involved in, ISS

Genes annotated directly: involved in, IBA (8):
rxraa, rxrab, rxrba, rxrbb, rxrga, rxrgb, thraa, thrb

Genes annotated directly: involved in, IEA; IBA (4):
rargb, raraa, rarab, rarga

GO term: retinoic acid receptor signaling pathway
A nuclear receptor-mediated signaling pathway initiated by a retinoic acid binding to an intracellular receptor of the nuclear receptor protein family, and ending with regulation of a downstream cellular process, e.g. transcription.
Identifier: GO:0048384
Synonyms: nuclear receptor-mediated retinoic acid signaling pathway; RAR signaling pathway; retinoic acid receptor signalling pathway
Parent terms: is a hormone-mediated signaling pathway; is a nuclear receptor-mediated signaling pathway
